GO0003743 translation initiation factor activity
Mus musculus, miEAA, miRWalk GO mature

microRNAs (15):
mmu-let-7b-5p, mmu-let-7e-5p, mmu-miR-124-3p, mmu-miR-136-5p, mmu-miR-15a-5p, mmu-miR-19b-3p, mmu-miR-26a-5p, mmu-miR-30e-5p, mmu-miR-324-3p, mmu-miR-340-5p, mmu-miR-362-5p, mmu-miR-425-5p, mmu-miR-541-5p, mmu-miR-7b-5p, mmu-miR-9-5p
